# ZNF121 (zinc finger protein 121)

Organism: Homo sapiens
Source: ChEA3 tissue library, retina
Content: genes co-expressed with the factor in samples of this tissue

Co-expressed genes (300):
TOR1AIP2, CRLF3, CDK12, DDX52, TBC1D8, PIAS2, SMYD4, NSUN4, MRPS5, RP11-454F8.2, ZNF557, TFAP4, AL354822.1, KNOP1, MMS22L, AGO2, ZNF621, ZNF562, QTRT2, PAXIP1, SERPINA10, SLC35D4, RBM28, CSPG4P12, ORC2,
RP11-252A24.2, ZNF850, ZNF26, NPIPB4, FAM106DP, TIGD1, COA7, ZFYVE26, ZBTB35, NOL9, SPIRE2, DHODH, TAF8, ZNF101, ZNF284, CCNB3P1, RAD54L2, C15orf40, ADGB, ZNF714, POLR2J2, B4GALNT2, SCLY, SRGAP2C, SKA1,
ZNF788P, RP11-124L9.2, TFPI, ZNF426, BMS1P22, NEDD4, DUXAP9, NBPF9, IL12RB2, SEH1L, ADAMTS9, ZNF490, RNF213, PUS7L, ZNF430, SOD2, PFN1P2, CASP8, ZNF765, XRCC2, ZNF347, CCDC144CP, SYT15, SMG1P1, RP11-308D16.2,
POU5F2, MRTFB, METTL8, ZNF442, GNL2, ADAP2, SRD5A1, TEX35, DGKH, TTL, GK5, VPS53, XPNPEP3, MPV17L, USP8, APOBEC3G, ZNF814, FABP2, RP11-385D13.1, RSPRY1, SLC1A6, FAM231D, GTF2IP20, RP11-381O7.3, ZBTB25,
AGO3, HSPBAP1, SFXN2, AC010287.1, ASPA, STAG3L3, MCM8, TTC7B, ZNF724, RP11-484L7.2, EXOSC6, RHEX, ZNF66, MDM4, RP11-10O17.1, VPS13B, RAD51D, OCLN, ZNF492, SLFN13, ZNF100, CFLAR, C2CD3, RP11-556O9.4, ZNF527,
RP11-635N19.2, NBPF1, TMEM40, SRGAP1, SZT2, APOL6, HPSE, ACP7, LCLAT1, PPHLN1, RP11-162A12.3, ACSBG1, ASCC1, SFT2D2, DELEC1, KCTD9P1, USP31, TRIM38, SMG1P3, B3GALNT2, FKBP6, TOP3A, ZNF780A, CGAS, TSEN2,
APOBEC3D, HLA-DQA1, IL6R, FGD6, DNTTIP2, ESR2, MTCYBP32, USP15, SPATA33, NUGGC, POLR2J3, HCAR1, FUT1, MEIOC, GPSM2, POU5F1, GINS3, MCOLN3, RP11-453N18.1, DNM1P51, RTTN, RP11-646I6.3, WDR3, ZNF726, SMG1,
AP000347.2, DHX8, ZNF674, ZNF200, CECR7, ZNF321P, CCDC150, ZNF7, FAM111B, RP11-19G24.2, FER, RAD51C, NEU3, ADGRD1, TECRL, MTOR, CARINH, SLC22A25, MACROD2, GOLGA2P5, RP11-465B22.3, SNX18P3, MCM9, PGBD2, RP11-428G5.7,
SH2D3A, ADAM32, ZNF445, ODF2L, GPR82, MTO1, POLR1HASP, TEX10, ZNF891, IGSF6, METTL21A, MTND5P26, CRACR2A, HINFP, NBPF3, ERVW-1, PEX26, PAX5, ZNF829, EP400P1, KYNU, SLC25A19, TPM3P9, MCOLN2, RAD51B,
ZNF169, ESYT3, BLACE, DDX19A, TNFRSF17, CEP128, WDR12, FBXL18, MTND4P32, FAM241A, RP3-449O17.1, NOPCHAP1, WDR41, SMIM35, GUSBP1, ETV3, TLR2, CTCFL, RPAP2, ZDHHC15, ZNF114, PDE12, CMSS1, GFOD2, CYP2F1,
PLEKHM1P1, CSMD3, SLX4, NXNL2, KIAA1328, RILPL2, LINC02210, CRYBB2P1, CLEC4E, INTS4P1, PTGES3L, ZNF8, CYB5R5, ARL17B, SLCO2B1, ARL17A, ASB3, ACSF3, INTU, CTD-3105H18.18, C2orf92, POC1B, ANKRD20A5P, LA16C-431H6.6, CCDC144A,
IL1RAP, SPATA6L, CMC2, URB1, ANKRD18B, DLEU1, EFCAB5, LAT2, ZNF37BP, HELB, ULBP1, ZNF28, CCL28, ZNF812P, LIPH, DYNAP, LHFPL5, KIAA2012, MTATP6P19, IRGQ, SENP1, MTND5P2, EEF1DP7, TMEM120B, HLA-DPB2
